Organism: Saccharomyces cerevisiae S288C
Source: Saccharomyces Genome Database phenotype annotations

Genes whose perturbation gives this phenotype (1):
- PMC1 (calcium-transporting ATPase PMC1): null, classical genetics PMID:18510555

Phenotype: metal resistance: normal (cadmium dichloride)
Parent terms: is a metal resistance: normal
